Gene list: Fracture of unspecified bones
Species: Homo sapiens
Database: Enrichr library PheWeb 2019
Set type: genes mapped to variants associated with a trait
Resource: http://pheweb.sph.umich.edu/

Genes (29):
BASP1, CLRN1, DUSP10, FUT9, GDPD1, HS3ST3B1, HSF5, INHBB, KAAG1, LINC02915, MITF, MPO, PDE9A, PLA2G4A, PPM1E, PRODH, RAP1B, RP11-166N6.3, SLC35B3, SLC4A3, STX8, SUPT4H1, TBX3, TEX14, TMTC1,
TRAPPC11, TRIM37, TSPOAP1, ZNF407
